Chromosome UScaf756
Sus scrofa, miEAA, miRBase Chromosomes mature

microRNAs (2):
ssc-miR-26b-3p, ssc-miR-26b-5p
